Fanconi anaemia nuclear complex
Homo sapiens, Gene Ontology annotations

A protein complex composed of the Fanconi anaemia (FA) proteins including A, C, E, G and F (FANCA-F). Functions in the activation of the downstream protein FANCD2 by monoubiquitylation, and is essential for protection against chromosome breakage.

Identifier: GO:0043240
Synonyms: FA complex; FA core complex; FA nuclear complex; Fanconi anaemia complex
Parent terms: is a nuclear protein-containing complex
Aspect: cellular component
Evidence codes: IBA biological aspect of ancestor; IDA direct assay; IEA electronic annotation; IMP mutant phenotype; NAS non-traceable author statement

Genes annotated directly (13):
- FANCC (FA complementation group C): part of, IDA PMID:20347428; IDA PMID:22266823; NAS PMID:22343915; IEA; 1 more
- FANCE (FA complementation group E): part of, IDA PMID:20347428; IDA PMID:22266823; NAS PMID:22343915; IEA; 1 more
- FANCF (FA complementation group F): part of, IDA PMID:20347428; NAS PMID:22343915; IEA; IBA
- CENPX (centromere protein X): part of, IDA PMID:20347428; IDA PMID:20347429; IBA
- FANCG (FA complementation group G): part of, IDA PMID:20347428; IDA PMID:22266823; IDA PMID:22343915; NAS PMID:22343915; 3 more
- FAAP20 (FA core complex associated protein 20): part of, IDA PMID:22266823; IDA PMID:22343915; NAS PMID:22343915; IDA PMID:22396592; 2 more
- FAAP24 (FA core complex associated protein 24): part of, IDA PMID:20347428; IDA PMID:20347429; IEA; IBA
- FANCA (FA complementation group A): part of, IDA PMID:20347428; IDA PMID:22266823; IDA PMID:22343915; NAS PMID:22343915; 3 more
- FANCM (FA complementation group M): part of, IDA PMID:20347428; IDA PMID:20347429
- FANCB (FA complementation group B): part of, IDA PMID:20347428; NAS PMID:22343915; IEA; IBA
- FAAP100 (FA core complex associated protein 100): part of, NAS PMID:22343915; IMP PMID:40232843; IEA
- CENPS (centromere protein S): part of, IDA PMID:20347428; IDA PMID:20347429; IBA
- FANCL (FA complementation group L): part of, IDA PMID:20347428; IDA PMID:22343915; NAS PMID:22343915; IEA
